neuromuscular synaptic transmission (GO:0007274)
Drosophila melanogaster, FlyEnrichr library GO Biological Process GeneRIF

Set type: genes linked to the term through PubMed papers that mention both

Genes (9):
cpx Esyt2 Hsc70-4 myo Nlg4 PlexB ppk29 Sema2b tkv
